Brucellosis
Homo sapiens, Enrichr library Jensen DISEASES

Set type: genes associated with a disease
Resource: http://diseases.jensenlab.org/

Genes (27):
AKR7A2, CD4, CD79A, CD8A, CRP, FRMD5, HSA-MIR-1238-3P, HSA-MIR-4753-3P, HSPD1, HTRA1, IL4, ITGA2, LAMP1, LRP5, MEFV, MIR6069, MVK, NUBPL, REV1, RPL7, RPL9, SLC11A1, SPSB3, SPSB4, STAB2,
SYNJ2BP, TNF
